# pore complex (GO:0046930)

Organism: Homo sapiens
Source: miEAA, GO Annotations indirect mature

microRNAs (180):
hsa-let-7a-5p, hsa-miR-1-3p, hsa-miR-103a-3p, hsa-miR-106a-5p, hsa-miR-106b-5p, hsa-miR-10a-5p, hsa-miR-10b-5p, hsa-miR-122-5p, hsa-miR-1227-3p, hsa-miR-124-3p, hsa-miR-1245b-3p, hsa-miR-1257, hsa-miR-125a-5p, hsa-miR-125b-5p, hsa-miR-126-3p, hsa-miR-1272, hsa-miR-1273h-5p, hsa-miR-128-3p, hsa-miR-1284, hsa-miR-1301-3p, hsa-miR-130a-3p, hsa-miR-130b-3p, hsa-miR-135a-5p, hsa-miR-136-5p, hsa-miR-139-5p,
hsa-miR-142-3p, hsa-miR-143-3p, hsa-miR-148a-3p, hsa-miR-148b-3p, hsa-miR-153-3p, hsa-miR-155-5p, hsa-miR-15a-3p, hsa-miR-15a-5p, hsa-miR-15b-5p, hsa-miR-16-1-3p, hsa-miR-16-5p, hsa-miR-17-5p, hsa-miR-181a-5p, hsa-miR-181b-5p, hsa-miR-181c-5p, hsa-miR-181d-5p, hsa-miR-182-5p, hsa-miR-184, hsa-miR-18a-5p, hsa-miR-190b-5p, hsa-miR-1914-3p, hsa-miR-1915-3p, hsa-miR-192-5p, hsa-miR-195-5p, hsa-miR-196b-5p,
hsa-miR-197-3p, hsa-miR-19b-3p, hsa-miR-200b-3p, hsa-miR-200c-3p, hsa-miR-204-5p, hsa-miR-205-5p, hsa-miR-206, hsa-miR-20a-5p, hsa-miR-20b-3p, hsa-miR-20b-5p, hsa-miR-21-5p, hsa-miR-211-5p, hsa-miR-214-3p, hsa-miR-215-5p, hsa-miR-221-5p, hsa-miR-224-5p, hsa-miR-2392, hsa-miR-24-2-5p, hsa-miR-25-3p, hsa-miR-26a-1-3p, hsa-miR-298, hsa-miR-29a-3p, hsa-miR-29b-3p, hsa-miR-29c-3p, hsa-miR-301a-3p,
hsa-miR-301b-3p, hsa-miR-30a-5p, hsa-miR-30b-3p, hsa-miR-30b-5p, hsa-miR-30c-1-3p, hsa-miR-30c-2-3p, hsa-miR-3145-5p, hsa-miR-3182, hsa-miR-3184-5p, hsa-miR-32-5p, hsa-miR-320a-3p, hsa-miR-320c, hsa-miR-331-3p, hsa-miR-335-5p, hsa-miR-33b-5p, hsa-miR-346, hsa-miR-34a-3p, hsa-miR-34a-5p, hsa-miR-34b-3p, hsa-miR-34b-5p, hsa-miR-34c-5p, hsa-miR-3606-5p, hsa-miR-361-3p, hsa-miR-3622a-3p, hsa-miR-3622b-3p,
hsa-miR-363-3p, hsa-miR-365a-3p, hsa-miR-3666, hsa-miR-367-3p, hsa-miR-3679-3p, hsa-miR-3689a-3p, hsa-miR-3689b-3p, hsa-miR-3689c, hsa-miR-375-3p, hsa-miR-376c-3p, hsa-miR-378j, hsa-miR-3940-5p, hsa-miR-412-3p, hsa-miR-423-5p, hsa-miR-429, hsa-miR-4295, hsa-miR-4300, hsa-miR-4308, hsa-miR-4310, hsa-miR-4425, hsa-miR-4426, hsa-miR-4435, hsa-miR-4450, hsa-miR-448, hsa-miR-4490,
hsa-miR-449a, hsa-miR-4506, hsa-miR-4507, hsa-miR-451a, hsa-miR-454-3p, hsa-miR-4647, hsa-miR-4662b, hsa-miR-4671-3p, hsa-miR-4680-5p, hsa-miR-4708-3p, hsa-miR-4710, hsa-miR-4774-5p, hsa-miR-4790-3p, hsa-miR-484, hsa-miR-494-3p, hsa-miR-497-5p, hsa-miR-503-5p, hsa-miR-504-5p, hsa-miR-5194, hsa-miR-519d-3p, hsa-miR-5591-5p, hsa-miR-6073, hsa-miR-6090, hsa-miR-615-3p, hsa-miR-630,
hsa-miR-655-3p, hsa-miR-6726-5p, hsa-miR-6734-5p, hsa-miR-6738-5p, hsa-miR-6754-3p, hsa-miR-6757-3p, hsa-miR-6765-3p, hsa-miR-6779-5p, hsa-miR-6780a-5p, hsa-miR-6787-3p, hsa-miR-6788-5p, hsa-miR-6827-5p, hsa-miR-6839-5p, hsa-miR-6889-3p, hsa-miR-7-5p, hsa-miR-708-5p, hsa-miR-7157-5p, hsa-miR-744-5p, hsa-miR-766-3p, hsa-miR-8073, hsa-miR-877-5p, hsa-miR-887-5p, hsa-miR-9-5p, hsa-miR-920, hsa-miR-92a-1-5p,
hsa-miR-92a-3p, hsa-miR-92b-3p, hsa-miR-93-5p, hsa-miR-96-5p, hsa-miR-98-5p
